Organism: Homo sapiens
Source: Harmonizome dataset GO Biological Process Annotations 2023
Set type: biological process
Association: gene-biological process associations from curated gene annotations
Measurement: association by literature curation

Genes (8):
MBOAT7, CIDEC, PANK2, CIDEB, FITM2, GNB3, C3, SREBF1

Gene list: regulation of triglyceride metabolic process
Any process that modulates the frequency, rate or extent of the chemical reactions and pathways involving triglyceride, any triester of glycerol. (Gene Ontology, GO_0090207)
Link: http://amigo.geneontology.org/amigo/term/GO_0090207
